Organism: Homo sapiens
Source: DisGeNET, all sources
Class: Neoplastic Process

Score 0.3 or more (142):
ACTB, ACTG1, ACTN4, ADCY5, ALCAM, ANXA1, ANXA2, ANXA4, APC, AQP1, CCND1, BRCA1, CAPZB, CCNH, SCARB1, CDC42, CDH1, CDK4, CDS1, CNN3, COL5A1, COMT, CSN2, CSN3, SLC25A10,
DBI, DES, DUSP6, S1PR1, EEF1A1, EGFR, EIF5A, ENO1, EPHX1, ERBB2, ESR1, ESR2, FABP4, ACSL1, EFEMP1, FN1, GATA3, GATM, GGT1, GNAI2, GSS, HBA1, HNRNPA1, HRAS, ID3,
ID4, IL6ST, INSIG1, KNG1, KRT5, STMN1, LGALS7, LPL, EPCAM, MDH2, KITLG, MGP, MIF, MT-CO1, NDN, PEBP1, FURIN, PDGFA, PGAM1, PGR, PHB1, PIK3R1, PKM, PPARA, PRL,
PRLR, PSMA4, PSME1, PTBP1, PTGER1, PTN, RAN, RASA1, RASGRF2, RB1, RBP1, RBP4, RCN1, RPL3, RPL6, RPS14, S100A6, S100A8, SCD, SELENOP, SRSF2, SGK1, SLC12A2, SNCG, SNRPD3,
SOX9, STAT3, STAT5A, PRDX2, TF, TGFA, THRSP, TKT, TLE4, TPM3, TRPS1, UBE2I, UCP2, EZR, XDH, YWHAZ, CASK, VAMP8, LIN7A, TSC22D1, MPZL1, TP53I3, GDA, MRC2, BASP1,
SPINT2, PLK2, CORO1A, RASSF1, PADI4, NSMF, G0S2, LSR, KRT71, TMEM37, TUBB2B, MIR100, MIR10A, MIR10B, MIR145, MIR205, GLYCAM1

Score 0.1 to 0.3 (2):
H3-3B, ATP5IF1

Disease: Mammary Carcinoma, Animal
UMLS: C1257925
